# alpha-beta T cell activation

Organism: Homo sapiens
Source: Harmonizome dataset GO Biological Process Annotations 2023
Set type: biological process
Association: gene-biological process associations from curated gene annotations
Measurement: association by literature curation

The change in morphology and behavior of an alpha-beta T cell resulting from exposure to a mitogen, cytokine, chemokine, cellular ligand, or an antigen for which it is specific. (Gene Ontology, GO_0046631)

Genes (16):
- CD247 (CD247 molecule)
- CDH26 (cadherin 26)
- HLA-E (major histocompatibility complex, class I, E)
- TRBC1 (T cell receptor beta constant 1)
- CD3D (CD3 delta subunit of T-cell receptor complex)
- INS (insulin)
- STOML2 (stomatin like 2)
- TRBC2 (T cell receptor beta constant 2)
- NKG7 (natural killer cell granule protein 7)
- HLA-A (major histocompatibility complex, class I, A)
- ANXA1 (annexin A1)
- RSAD2 (radical S-adenosyl methionine domain containing 2)
- NCOR2 (nuclear receptor corepressor 2)
- CLEC4A (C-type lectin domain family 4 member A)
- CD3E (CD3 epsilon subunit of T-cell receptor complex)
- CD3G (CD3 gamma subunit of T-cell receptor complex)

Link: http://amigo.geneontology.org/amigo/term/GO_0046631
